Organism: Homo sapiens
Source: Harmonizome dataset COMPARTMENTS Curated Protein Localization Evidence Scores
Set type: cellular component
Association: protein-cellular component associations by integrating evidence from manual literature curation
Measurement: association by literature curation

Genes (748):
ATP2A2 ERLIN1 ERLIN2 G6PC1 ERP44 SREBF2 SREBF1 SLC28A3 PARP16 CD74 PIGP TOR1A TOR1B MX1 DDOST INSIG1 HLA-DPA1 PTGS2 PTGS1 CYP26A1 HSP90B1 ZFYVE27 SLC37A4 HLA-DRB4 YIF1A
GPAA1 RNF5 PMEL ATF6 MIA2 HERPUD1 PEX16 RNF43 LRRC59 MARCHF5 MARCHF6 CLSTN2 EDEM2 ATG14 COLGALT1 CYP4A11 TREX1 P4HA2 KTN1 HSD3B2 HSD3B1 SDCBP SLC39A7 TRAM1 VRK2
SEC13 PSENEN PGAP3 ASPH SEC61B HLA-DPB1 EIF5A HSD3B7 P4HA1 PLOD1 AGPAT3 GPAT3 CYP3A43 BCAP31 ALG10 HYOU1 CLN3 CREB3 PSEN1 ORMDL3 ORMDL1 RCN2 CYP7B1 SPTLC1 SPTLC3
USP17L2 DCSTAMP RHBDF1 CYP2C19 TMX1 CYP2J2 UBIAD1 APOL2 TRPM8 MAPK8IP1 SQLE SPTLC2 RCN1 RASGRF2 GRM6 P4HB SPTSSA SPTSSB CLN6 DERL1 DERL2 DERL3 SURF4 CYP7A1 SPPL2A
SPPL2C SPPL2B EMC4 EMC6 EMC7 DHRS9 HRC TOR2A CYP4B1 CTDNEP1 TOMM20 VKORC1L1 EMC9 EMC8 EMC3 EMC2 EMC1 ATP2A1 CLGN SRPRA ITPR2 ITPR3 ITPR1 ERLEC1 SOAT2
TOR1AIP2 RNF185 SDR16C5 GPSM1 MLANA INSIG2 POR CYB5A CLSTN3 MMGT1 DOLK TOR3A CYP3A7 CYP3A4 SGK1 HLA-DRA TLR3 UBXN8 POGLUT1 SLC9A6 PLPP7 CYP39A1 HSPA5 RPN1 ELOVL1
TECR RIC3 PLN HTRA2 SPCS1 ACER3 SEC63 CYP21A2 YIPF5 PI4KB APH1A ELOVL4 STX17 FMO5 CYP4F2 TAPBP ACSL4 TMPRSS3 ANO5 CYP2C9 CYP2C8 NOMO2 FMO2 FMO3 FMO1
FMO4 LNPK ERN1 PDIA4 TRIM13 DPAGT1 HMGCR CYP2E1 SLC16A11 SPINK5 CYP2A13 STING1 LMAN1 ZFYVE1 BNIP1 PDIA5 ATG9A MYRF EMC10 CASP4 DEGS1 RTN4 RTN2 RTN3 WFS1
DGAT2L6 RAB18 RAB10 LMAN2L SLC35G1 EGFR NECAB3 SARAF PIGK PIGS PIGT PIGU PIGV PIGY LTC4S SELENOS PITPNM1 SLC35D1 IL15RA DHCR24 PIGH PIGC PIGB KDELR2 KDELR3
NR3C2 CYB5R3 SERPINH1 HMGCLL1 SELENOK FLT3 CISD2 SRI EIF2AK3 PIGA VMA21 PLOD2 SLC18A1 ATF6B PPIB UGT3A1 RINT1 CALHM1 AHRR FOXRED2 MIA3 OCA2 SIGMAR1 HPN TMEM67
ZW10 TMED1 TMED2 ABCB9 RCE1 SLC17A3 VAPB HM13 DPM3 DPM2 CKAP4 OS9 CYP3A5 TMED5 CYP46A1 SGPL1 TMTC2 NAT8 ESYT1 ATP10B ESYT2 ESYT3 CYP2C18 PLOD3 H6PD
POMT1 BSCL2 ALDH3A2 CALR CYP2D6 PTGIS RTN1 CYP2A6 MOGS RSAD2 ANKLE2 CYP8B1 ALG3 DNAJC10 CYP2R1 CYP1A1 USP19 CYP1A2 STT3A STT3B TESPA1 SSR4 SPPL3 SLC27A2 EBP
SEC61A1 RAB3GAP1 RNASET2 SLC27A4 SLC27A5 TBC1D20 FDFT1 NUS1 ALOX5AP ENTPD2 ART1 RASGRP1 ERGIC2 C19orf12 ERP29 AADAC HLA-DQB1 HLA-DQB3 MPDU1 SAMD8 PSKH1 TAP2 STIM1 AMFR HLA-DQA1
CANX TAP1 SELENOF SSR3 STS CYP2B6 SSR2 SSR1 ANTXR2 COL6A2 PDGFC KDSR COL6A1 EXT1 COL4A3 SEC23A COL1A2 LCLAT1 GJA1 PLAUR ERO1A PIGN PIGM PIGL MTDH
RYR1 COL27A1 COL17A1 PTGES CYP26B1 GPR162 PIGF COL23A1 HSD11B1 WNT3A CDIPT PIGG RHBDD1 PEMT PLD1 COL9A2 PTDSS2 SLC33A1 SACM1L COL9A1 PTDSS1 COL20A1 CD4 PDIA3 PLD2
P3H1 HLA-DQA2 NTF4 PROS1 EXT2 COL7A1 UGT1A9 GIP RYR3 UGT1A4 UGT1A6 GGCX UGT1A7 COL4A1 COL4A2 UGT1A1 COL4A4 COL4A5 SERP1 PDIA6 COL9A3 MGLL RPN2 CYP4F8 CYP4F3
GCG PROZ PROC CYP51A1 ACSL1 ACSL6 ACSL5 COL14A1 RDH5 COL4A6 SMPD4 WNT1 PNPLA3 PNPLA2 PNPLA8 DAD1 WNT3 SOAT1 FKBP1A COL13A1 FKBP14 OSTC COL3A1 GJC1 LPCAT4
MYDGF HLA-DQB2 SPCS2 SPCS3 ACER1 MAGT1 COL24A1 CAPN2 GPX7 GPX8 ELOVL3 ELOVL2 ELOVL5 SRD5A1 LPIN2 LPIN3 LPIN1 SRD5A2 SRD5A3 LPCAT1 LPCAT3 ELOVL6 ELOVL7 LPCAT2 CRTAP
WNT6 PIGO NOTCH4 CYP2F1 COL11A2P1 COL1A1 NSDHL GAS6 ALG5 COL6A3 ALG6 CERT1 ALG1 DMPK NOTCH1 NOTCH2 PIGQ LRAT PIGW PIGX COL19A1 DNAJC3 BAX SRP9P1 CYP26C1
NOTCH3 COL10A1 ALG2 ALG8 PLA2G2A IRAG1 CDS1 DHCR7 CASQ2 CASQ1 PPM1L PLD4 CYP2S1 SRP9 ADAM10 TMEM38B TMEM38A MSMO1 LRIT1 HLA-F HLA-G TLR7 TLR8 TLR9 HLA-A
UBXN7 UBXN1 SYVN1 HLA-B WNT4 CHERP MGST1 CYP19A1 COL11A2 COL11A1 PLA2G4A VKORC1 COL25A1 CYP17A1 SRPRB PLA2G4C ERAP2 HMOX1 HMOX2 MGST3 POGLUT2 P3H2 APOA1 DBI RDH10
MGST2 SEC22A G6PC3 G6PC2 TXNDC16 SVIP PITPNB PKD2 SUMF2 SUMF1 CNPY3 F10 B2M ATP2A3 COL18A1 VCP LPGAT1 APOB MBOAT2 UNC93B1 COL28A1 MBOAT4 MBOAT7 COL2A1 ARSH
ARSK RYR2 UGGT2 UGGT1 EXTL3 WNT5A FADS2 PCYT1A SEC11C SEC11A COL5A2 COL5A3 COL5A1 CYP2W1 SLC51A SEC31A PDGFA COL22A1 PCYT1B JPH2 JPH3 JPH1 JPH4 FADS1 FITM2
HLA-E HLA-C RHBDF2 ATL1 PDGFB PDGFD TYRO3 ANXA7 FAF1 FAF2 VAPA ALG12 ALG13 ALG14 ERAP1 LSS DTNBP1 COL12A1 TBXAS1 DGAT1 DGAT2 SAR1B PTGDS GPAT4 AGPAT5
AGPAT4 AGPAT2 AGPAT1 DNAJB9 WNT5B CERS1 MBTPS1 COL26A1 ARSD ARSL ARSF EDEM1 EDEM3 HSD17B3 ARSA HSD17B7 HSD17B2 CYP4F12 ARSI SGPP1 F7 SGPP2 COLGALT2 INS PCYT2
COL8A1 CYP1B1 ARSG ARSB CEPT1 KPNB1 MLEC PML MPPE1 COL8A2 GHRL CYP2U1 DPM1 COL16A1 APOA4 MAN1B1 PGAP2 PGAP1 MARCHF1 GJB1 OSBPL7 VAMP7 OSBPL6 OSBPL3 SELENOI
SC5D MTTP APOA2 CERS6 ALG9 ARSJ TM7SF2 COL15A1 TUSC3 SEC24D SEC24A SEC24C CERS4 HLA-DRB5 CERS5 DEGS2 WNT7A DOLPP1 CERS3 CERS2 WNT7B HLA-DRB3 HLA-DRB1 SEC24B DHDDS
PRKCSH CYP4F11 PREB GANAB MINPP1 COL21A1 IRAG2 DNAJB11 RDH11 F2 F9 HSD17B12 UBQLN4 TRDN PLP2 FKBP7 TTC9B FKBP4 FKBPL FKBP5 FKBP2 FKBP3 FKBP6 FKBP8 FKBP9
FITM1 FKBP11 AKAP6 FKBP1B SYT6 BCHE SERINC1 RETSAT ACHE FKBP10 RESP18 PTPRN2 EXTL1 RRBP1 TTYH1 BCL2 LMF1 POMK ANKS4B UPK2 EXTL2 RNF133 JAGN1 LRPAP1 SCAP
REEP2 GBF1 TRIQK CANT1 KCND3 RP9 DUOXA1 ASPNAT DUOXA2 SEC23IP ABCD4 DHRS7C ARL6IP1 REEP6 EDA CPT1C KRTCAP2 RHO FMN2 RNF180 PORCN REEP1 FXYD3

Gene list: endoplasmic reticulum part
Any constituent part of the endoplasmic reticulum, the irregular network of unit membranes, visible only by electron microscopy, that occurs in the cytoplasm of many eukaryotic cells. The membranes form a complex meshwork of tubular channels, which are often expanded into slitlike cavities called cisternae. (Gene Ontology, GO_0044432)
